GO term: humoral immune response
Species: Homo sapiens
Database: Gene Ontology annotations
Description: An immune response mediated through a body fluid.
Identifier: GO:0006959
Parent terms: is a immune response
Child terms with annotated genes: humoral immune response mediated by circulating immunoglobulin (20); complement activation (47); antimicrobial humoral response (178)
Aspect: biological process
Evidence codes: IBA biological aspect of ancestor; IC inferred by curator; IEA electronic annotation; IMP mutant phenotype; ISS sequence or structural similarity; NAS non-traceable author statement; TAS traceable author statement

Genes annotated directly (30):
- AIRE (autoimmune regulator): involved in, IEA; IBA
- ALOX5 (arachidonate 5-lipoxygenase): involved in, ISS; IEA
- BCL2 (BCL2 apoptosis regulator): involved in, TAS PMID:1908951
- BLNK (B cell linker): involved in, TAS PMID:9697839
- BST1 (bone marrow stromal cell antigen 1): involved in, IC PMID:8202488
- CCL2 (C-C motif chemokine ligand 2): involved in, TAS PMID:9548499
- CCR6 (C-C motif chemokine receptor 6): involved in, TAS PMID:11001880
- CD28 (CD28 molecule): involved in, TAS PMID:8717514
- CD83 (CD83 molecule): involved in, TAS PMID:8422464
- EBI3 (Epstein-Barr virus induced 3): involved in, TAS PMID:8551575
- FOXJ1 (forkhead box J1): involved in, ISS; IEA
- GPI (glucose-6-phosphate isomerase): involved in, TAS PMID:3020690
- GPR183 (G protein-coupled receptor 183): involved in, ISS; IEA
- HLA-DQB1 (major histocompatibility complex, class II, DQ beta 1): involved in, IMP PMID:17050030
- HLA-DRB1 (major histocompatibility complex, class II, DR beta 1): involved in, IMP PMID:17050030
- IL6 (interleukin 6): involved in, IC PMID:3491322
- IL7 (interleukin 7): involved in, TAS PMID:2643102
- LTF (lactotransferrin): involved in, TAS PMID:9770539
- MEF2C (myocyte enhancer factor 2C): involved in, ISS
- MS4A1 (membrane spanning 4-domains A1): involved in, NAS PMID:2448768
- PDCD1 (programmed cell death 1): involved in, TAS PMID:9332365
- POU2AF1 (POU class 2 homeobox associating factor 1): involved in, TAS PMID:7859290
- POU2F2 (POU class 2 homeobox 2): involved in, TAS PMID:9442393
- PSMB10 (proteasome 20S subunit beta 10): involved in, TAS PMID:8666937
- TFE3 (transcription factor binding to IGHM enhancer 3): involved in, IEA; ISS
- TFEB (transcription factor EB): involved in, IEA; ISS
- TNFRSF21 (TNF receptor superfamily member 21): involved in, ISS; IBA; IEA
- TREM1 (triggering receptor expressed on myeloid cells 1): involved in, TAS PMID:10799849
- TREM2 (triggering receptor expressed on myeloid cells 2): involved in, TAS PMID:10799849
- YTHDF2 (YTH N6-methyladenosine RNA binding protein F2): involved in, TAS PMID:10508479

Genes annotated directly: involved in, IBA (18):
IFNA16, IFNA14, IFNA10, IFNG, IFNA4, IFNA5, IFNE, IFNK, TRAF3IP2, IFNB1, IFNA7, IFNA21, IFNW1, IFNA6, IFNA17, JCHAIN, IFNA2, IFNA8

Further genes annotated to more specific terms (216):
ADM, ANG, APP, AZU1, B2M, BPI, BPIFA1, C1QA, C1QB, C1QC, C1R, C1S, C2, C3, C4A, C4B, C5, C6, C7, C8A, C8B, C8G, C9, CALCA, CAMP,
CCL1, CCL11, CCL13, CCL14, CCL15, CCL16, CCL17, CCL18, CCL19, CCL20, CCL21, CCL22, CCL23, CCL24, CCL25, CCL26, CCL27, CCL28, CCL3, CCL3L1, CCL4, CCL4L1, CCL5, CCL7, CCL8,
CD81, CFB, CFD, CFH, CFHR1, CFHR2, CFHR3, CFHR4, CFHR5, CFI, CFP, CLU, COLEC10, COLEC11, CR1, CR2, CST9, CST9L, CST9LP1, CTSG, CX3CL1, CXCL1, CXCL10, CXCL11, CXCL12,
CXCL13, CXCL14, CXCL2, CXCL3, CXCL5, CXCL6, CXCL8, CXCL9, DAO, DCD, DEFA1, DEFA3, DEFA4, DEFA5, DEFA6, DEFB1, DEFB103A, DEFB118, DEFB126, DEFB127, DEFB130A, DEFB131A, DEFB4A, DMBT1, ELANE,
F2, F2RL1, FAM3A, FAU, FCMR, FCN1, FCN2, FCN3, FGA, FGB, GALP, GAPDH, GNLY, GZMK, H2BC10, H2BC11, H2BC12, H2BC12L, H2BC13, H2BC14, H2BC15, H2BC17, H2BC18, H2BC19P, H2BC20P,
H2BC21, H2BC26, H2BC3, H2BC5, H2BC9, HAMP, HLA-A, HLA-E, HMGN2, HRG, HTN1, HTN3, IGHA1, IGHA2, IGHD, IGHE, IGHG1, IGHG2, IGHG3, IGHG4, IGHM, IGKV3-20, IL36RN, KLK5, KLK7,
KNG1, KRT1, KRT6A, LEAP2, LGALS3, LPO, LYZ, MASP1, MASP2, MBL2, MUC7, NPPB, NPY, NTS, PF4, PF4V1, PGLYRP1, PGLYRP3, PGLYRP4, PI3, PLA2G1B, PLA2G6, POMC, PPBP, PRSS2,
PRSS3, PRTN3, RARRES2, REG1A, REG1B, REG3A, REG3G, RNASE3, RNASE4, RNASE6, RNASE7, RPL30, RPL39, RPS19, S100A12, S100A7, S100A9, SEMG1, SEMG2, SLC11A1, SLPI, SPAG11B, SPRR2A, STATH, TAC1,
TF, TOR2A, TSLP, VIP, WFDC10A, WFDC10B, WFDC11, WFDC12, WFDC13, WFDC2, WFDC3, WFDC5, WFDC9, XCL1, XCL2, ZP3
